Organism: Homo sapiens
Source: Harmonizome dataset GAD Gene-Disease Associations
Set type: disease
Association: gene-disease associations curated from genetic association studies
Measurement: genetic association by data aggregation from genome-wide association and other genetic association studies

Genes (10):
- ARL6 (ARF like GTPase 6)
- ABCB1 (ATP binding cassette subfamily B member 1)
- PDE3A (phosphodiesterase 3A)
- CRACR2A (calcium release activated channel regulator 2A)
- ESR1 (estrogen receptor 1)
- DAZL (deleted in azoospermia like)
- SALL4 (spalt like transcription factor 4)
- PACRG (parkin coregulated)
- NXPH2 (neurexophilin 2)
- H2BW1 (H2B.W histone 1)

Gene list: male infertility
